Organism: Mus musculus
Source: Enrichr library Allen Brain Atlas
Set type: genes expressed above or below the brain average in a brain structure
Resource: http://www.brain-map.org/

Up-regulated or higher (301):
Fn3k, Arrb2, Ndufs1, Ubqln2, Pdcl2, Ddr2, Pcm1, Gxylt1, Gpc5, Lrrtm2, Kat8, Trim66, Pitx2, Nr2f2, Slc1a6, Abo, Fyttd1, Ccr10, Cdc7, Haghl, Glra3, Il23r, Ppp2r3a, Tssk2, Pip5kl1,
C1ORF53, Osbpl9, Zfp37, Pdp2, Hoxd9, Cer1, Slc25a29, Tlcd2, Ap1s2, Pnkd, Col11a1, Tcf7l2, Prpf4, Dand5, Col16a1, Rasl12, Rtkn2, ZNF358, Fxyd3, Dpp4, Cygb, Bfsp1, Rasgrf2, Cbln2, Gbp5,
Ttc3, Pigl, Lef1, Slc10a4, Mthfs, Lypd6b, Vwa5b2, Arid1b, Rasgrp2, ZNF558, Setx, Tcfl5, Pfkfb1, Nova1, Rgs17, Cntnap1, Pcdhga2, Sema4d, C1ORF162, Tmem39a, Pkib, Lrrc61, Pum1, Catsperb, Errfi1,
ZNF627, Phactr4, Nol7, Cysltr2, Rcan2, Ppara, Ddo, Pdk3, Llgl1, Slc5a12, Klhl1, Smarcd3, Glul, Sncg, Traf4, Ednra, Crebl2, Cysltr1, Hjurp, Gabrr1, Dnajc27, Lrrcc1, Plcb4, Abcb4, Krt81,
Clgn, Creb3l1, Mmp8, Pcdhb16, C19ORF66, Ptprk, Oplah, Tmem170, Mastl, Ocm, Nrk, Neto2, Ankk1, Map4k2, C10ORF71, Ereg, Phtf1, Cntln, Otx2, Tfap2b, Col18a1, Rnase11, Mpl, Opalin, C19ORF40,
TAS2R16, Khdrbs2, Cdkl1, Ephb1, Khnyn, Axin2, Tiparp, Calcrl, Npas3, Med1, Stat5a, Ppil4, Plac8l1, Gkn2, Txndc8, VN1R4, C9orf72, Marchf11, Ndc80, Pex7, Slc22a16, Ptchd3, Otos, Wrn, Ltbp3,
Npas1, Tmbim4, Aldh1l1, Lgi3, Ifna4, Tinf2, Plxna1, Rnd2, Kif13a, Nfkbib, Disp1, Spag5, Zic3, Syt2, Cpeb2, Npnt, Ergic2, Disp2, Actn2, Nat8l, Adcy7, Vamp1, Ptgds, Mill2, Lypd4,
Bend6, C10ORF107, Epha10, Ctps1, Nr2e1, Stxbp1, Epha8, Nap1l3, Ube2e1, C8ORF76, Sfrp4, Fzd1, Rnase12, Ppp3r2, Pde8a, Gjb6, Pcdh18, Kcna2, Slc8a3, Slco2a1, Ifngr2, Hsf4, Slc6a11, Neurod4, Oprm1,
Cdca5, Wdr73, Tmem154, Nbas, Ly6g6d, Ebf3, Adra2b, Lrrc3c, Rdx, Bnc2, ZNF398, Plscr5, Mab21l1, Trim10, Slco4c1, Vsig10l, Specc1, Vamp4, Cyp17a1, Srl, Eif4ebp2, Rps8, Actbl2, Nr1d2, Dnajb7,
Scamp3, B3galt5, Galntl5, Naglu, Efhc1, Kcnab3, Asgr2, Edem3, Cstf2, Or4b1, C10ORF82, Sema3f, Klhl17, Adh4, SLFN12L, Pou4f1, Sprr3, Pank2, Eme1, Angpt4, Nap1l2, Chrna4, Wbp2nl, Prss41, ZNF23,
Nup35, Ripor3, Il33, Hgf, Pam, Il7r, Cachd1, Plekhh1, Plcxd2, Tmem94, Vwc2, Cldn7, Senp8, Cryzl1, Mtus2, Cubn, Slc17a6, Inca1, Dgcr2, Tmem163, Cep192, Pigh, Tspan2, Pglyrp1, Odam,
Chrm2, Slc4a1ap, Tac1, Nudt6, Txndc12, Med12l, Srpk3, Cd83, Sema6a, Naxe, Dzip3, Ubfd1, Cdh24, Taf15, Ca14, Slc12a5, Icmt, Nkrf, Rnd1, Amigo2, Tcerg1l, Hs6st2, Cdc37l1, Pelo, Leprotl1,
Nek3

Down-regulated or lower (300):
Abhd12b, Abhd2, Abhd5, Abra, Acads, Accs, Acp2, Actn4, Acy3, Adi1, Adra1a, Agfg2, Aimp2, Angpt2, Anxa13, Anxa7, Ap4m1, Apoc2, Arf3, Arf6, Arl4a, Atf3, Atg10, Atp11b, B3galnt1,
B3gnt8, Bcl7c, Bcorl1, Bcr, Bhlha15, Bpifb1, C10ORF62, C14ORF180, C16ORF92, C19ORF25, C19ORF47, C1ORF35, C1qtnf7, C20ORF96, C2ORF88, C3ORF38, C8ORF37, Cacng4, Carm1, Cav2, Ccn4, Cd28, Cdc14b, Cdhr5, Cetn2,
Cfap65, Chchd6, Cinp, Cisd3, Clca1, Clptm1l, Cmpk1, Col19a1, Comt, Coq8b, Crh, Crim1, Crtc2, Csrnp2, Ctdspl, Ctsz, Cxcl10, CYP2C18, Dcaf10, Dcdc2a, Ddah2, Dera, Dgkg, Dhcr7, Dhrs9,
Dhx40, Dlg3, Dmbt1, Dnaja4, Dnase2a, Dpep1, E2f2, Ears2, Ebf4, Ech1, Eddm3b, Eefsec, Efl1, Egfr, Egln2, Eif2s1, Emcn, Eno4, Enox2, Entpd5, Erlin2, F2, Fabp3, Fabp5, Fahd1,
Fam162a, Fam53a, Fbxl6, Fbxo8, Fdft1, Fgd2, Fgf6, Fhad1, Fndc3b, Foxg1, Frg1, Gabra6, Gal, Galnt4, Gask1a, Gba2, Gcc2, Gemin4, Gimap8, Glce, Glo1, Gls, Gpr174, Gpr45, Gpr82,
Gsta3, Gtf2h2, Gtf3c5, Guca1a, Hadh, Hivep3, Homer2, Hpgds, Hrh1, Hsd3b7, Hsf2, Ikzf3, Il16, Il20rb, Ilkap, ISY1-RAB43, Jam2, Jmjd8, Kcnk13, Kcnmb4, Kcnv2, Klk7, Kmt5c, Lancl2, Larp1,
Lins1, Lman2l, Lmbr1l, Lmo7, Lrrc58, Matn1, Mcee, Mcrs1, Met, Mettl22, Mettl6, Mob1b, Morn3, Mov10, Mrps12, Mrps23, Mms19, Mybpc3, Mylpf, Myo5b, Naa16, Nab1, Ncstn, Ndst1, Nfil3,
Nfu1, Nipsnap3a, Nmb, Npy2r, Nr2f1, Nsmce1, Ntsr1, Nuak1, Nucb2, Nuf2, Or51f2, Osgin1, P4ha2, Paox, Pax6, Pcgf6, Pcmtd1, Pglyrp3, Phf21b, Pkp2, Plbd1, Plod2, Plxna2, Pnrc2, Rbp4,
Ppfia2, Ppm1d, Ppm1m, Prdx6, Proc, Proz, Prrc1, Prss23, Ptgr2, Pts, Pwp1, Rab22a, Rab3b, Rcn1, Rcc1l, Reep6, Retreg1, Rfc5, Rin2, Rnf115, Rnf121, Rnf167, Rnpepl1, Rnps1, Rpa3,
Rpl18a, Rpl7l1, Rpn1, Rps13, Rps6kl1, Rreb1, Rundc1, Scnn1a, Sdc2, Sec63, Sema3a, SERPINA1, Sgpp1, Slc16a10, Slc23a3, Slc25a35, Slc26a8, Slc30a4, Slc41a3, Slc5a7, Slc68a1, Slc7a1, Slit3, Smad3, Smg5,
Smyd4, Sorbs2, Spata13, Srpx, Srsf11, Stc1, Stk4, Syt4, Tada2a, Tbck, Thnsl2, Thumpd1, Tm6sf1, Tmem168, Tmem171, Tmem176a, Tmem185b, Tmem237, Tmem88, Tmem9b, Tomm6, Top3b, Tor1a, Trappc5, Trpc6,
Trpc7, Tspan31, Tspan33, Ttl, Ttll3, Ttll8, Twf2, Txn1, Ubxn6, Ucp2, Ufsp1, Vamp2, Vat1, Vcl, Vma22, Wdpcp, Xbp1, Yap1, Ybx1, Zfp148, Zfp42, Zfp474, Zfp672, ZNF623, Zxdc

Gene list: deep gray layer of SC
